# Pausing and recovery of HIV elongation

Organism: Homo sapiens
Source: miEAA, miRPathDB Reactome mature

microRNAs (2):
hsa-let-7b-5p, hsa-miR-484
